Organism: Homo sapiens
Source: Harmonizome dataset Pathway Commons Protein-Protein Interactions
Set type: interacting protein
Association: protein-protein associations from low-throughput or high-throughput protein-protein interaction data
Measurement: association by data aggregation

Genes (16):
- PRKN (parkin RBR E3 ubiquitin protein ligase)
- TSPOAP1 (TSPO associated protein 1)
- SUMO3 (small ubiquitin like modifier 3)
- DGCR6 (DiGeorge syndrome critical region gene 6)
- XRCC6 (X-ray repair cross complementing 6)
- UBC (ubiquitin C)
- NCOA2 (nuclear receptor coactivator 2)
- MSX1 (msh homeobox 1)
- AVP (arginine vasopressin)
- MVP (major vault protein)
- DLX5 (distal-less homeobox 5)
- DIP2A (DIP2 acetate--CoA ligase A)
- MSX2 (msh homeobox 2)
- MAX (MYC associated transcriptional regulator X)
- PIK3R1 (phosphoinositide-3-kinase regulatory subunit 1)
- HOXC8 (homeobox C8)

Gene list: DLX2
distal-less homeobox 2. Many vertebrate homeo box-containing genes have been identified on the basis of their sequence similarity with Drosophila developmental genes. Members of the Dlx gene family contain a homeobox that is related to that of Distal-less (Dll), a gene expressed in the head and limbs of the developing fruit fly. The Distal-less (Dlx) family of genes comprises at least 6 different members, DLX1-DLX6. The DLX proteins are postulated to play a role in forebrain and craniofacial development. This gene is located in a tail-to-tail configuration with another member of the gene family on the long arm of chromosome 2. [provided by RefSeq, Jul 2008] (NCBI Entrez Gene Database, 1746)
Link: http://www.ncbi.nlm.nih.gov/gene/1746
